decreased 5'-3' DNA/RNA helicase activity
Schizosaccharomyces pombe, PomBase single-locus phenotype annotations

A molecular function phenotype in which the observed rate of 5'-3' DNA/RNA helicase activity is decreased.

Identifier: FYPO:0006648
Synonyms: reduced 5'-3' DNA/RNA helicase activity
Parent terms: is a decreased catalytic activity; is a abnormal 5'-3' DNA/RNA helicase activity

Genes whose perturbation gives this phenotype (1):
- pfh1 (DNA repair and recombination protein): pfh1-L430V (amino_acid_mutation, Not assayed or wild type, gel electrophoresis) PMID:30053106
